# stomach cancer

Organism: Homo sapiens
Source: Harmonizome dataset DISEASES Text-mining Gene-Disease Association Evidence Scores
Set type: disease
Association: gene-disease associations from automated text-mining of biomedical literature
Measurement: association by text-mining

A gastrointestinal system cancer that is located_in the stomach. (Human Disease Ontology, DOID_10534)

Genes (553):
TP53, CDH1, GAST, MUC6, ERBB2, A4GNT, MUC5B, CDX2, TFF2, ATP4A, ATP12A, MUC2, PGC, PCNA, PLCE1, PTGS2, AFP, RRH, KRT7, TRIM31, CHGA, GSTM1, TFF1, KRT20, MET,
MLH1, GKN2, HRAS, RUNX3, CDX1, BAX, NOCT, CD44, GKN1, ALB, ZNF135, GSTT4, GSTT1, EGFR, CDKN2A, CXCL8, PTPN11, SCN10A, MTHFR, IL1B, TYMP, TYMS, PGLS, TGFBR2, ABO,
CTSE, PDAP1, GALNT5, LMAN2, ALDH2, CASP3, CCND1, RILP, MMP9, RPL29, IL1RN, BCL2, VSIG1, BHLHA15, GLG1, KRAS, CYP2E1, CFAP251, SRC, ECD, CDH17, FHIT, TNFSF10, SYP, DLX2,
CCKBR, PPP1R10, PRIM1, MMP7, FGF4, SCYL3, XRCC1, A4GALT, CD79A, CD4, AKT1, CD34, MUC1, NET1, ENO2, VEGFA, SMUG1, MMP2, GSTA3, GSTA2, GSTA4, CCNB1, PCSK9, ELP1, GSTA1,
ZNF217, SRR, NETO2, FASLG, PTEN, BFAR, DNTT, MSH2, VEGFC, TCEAL7, MALT1, PEX19, GSTP1, ZDHHC2, MIR93, ALPG, ALPP, ALPL, NRAS, GMPR2, FGFR2, DPYD, CTNNB1, PTPN4, PKIA,
SBK1, TRAF3, DUSP7, NUAK2, CBLIF, SERPINB3, CAT, GPR34, SST, AQP12A, BCL2L12, SMAD4, FABP9, RHOT2, XRCC3, RNF216, JUN, PEBP1, PHB1, ING4, ZKSCAN1, STAT3, YAP1, SCEL, MIR203A,
BIRC5, RHOB, TOP2A, NQO1, HIF1A, FSCN3, CEACAM6, CTSD, BRCA2, KLF17, EBAG9, TMEM132D, ADH4, CHRM5, S100A4, RPL12, CLDN4, ING5, FSCN2, IL2, ADH1B, TNFRSF10B, TXNDC5, MYC, IL4I1,
ZNF23, TGFB1, ADAMDEC1, TOP1, IFRD1, IGF2, MYT1, ZNRF3, INHBC, PTPN3, ABCB1, TAGLN, SLC52A3, B4GALNT1, REG3G, NUCKS1, GDA, TLR4, HPGD, ERCC1, BCL6, BIRC3, MAP3K3, KRT8, MUC4,
MTAP, MIR133B, PROM1, DAPK1, ST8SIA6, PARP1, TNF, ATP2C1, ANO1, OTP, UBE2E3, MKI67, COLEC10, MARK2, EPCAM, CD247, FSCN1, ADAP2, ODC1, CYP1A1, ARHGEF2, DNAH8, WWOX, SALL4, CTNND1,
PTPN9, NLRX1, TIMP2, MYT1L, BCL10, UBE2E2, LYZ, HSPB7, LGR5, PSCA, EBF3, TERT, KRT18, PIP, NDUFS8, MTRR, UPP1, TF, LMTK3, FGF12, ROS1, ISX, MMP1, ARID2, KLF4,
SRI, TRIM46, RASSF1, NOD1, NCAM1, TIMP3, IL10, POLR1H, TGFBR1, NSL1, TFF3, FPR3, PDGFRA, CEACAM5, LTO1, MAPK3, ZEB2, CTSB, MIR21, CASP8, CIDEB, FOS, HLA-DQA1, FGF7, HLA-DQA2,
ACTB, HRH2, CD68, ACP3, KRT17, DIABLO, ESR1, ZFP36L1, HK2, ICAM1, SSTR3, RIN1, APP, RRS1, REG4, CLDN7, EPHB3, B2M, RTKN, CDH2, HMGB1, KLF5, STOML2, ACTG1, S100A2,
SOD2, CCL14, TIMP1, FLT1, STMN1, CIAPIN1, EIF3A, MMP11, PASK, TENM1, HNF4A, CASP9, BBOX1, CNN1, ZP4, ATP1B1, UPK1A, EFNA1, HBEGF, PRKCI, CXCR3, AXL, E2F4, HK1, ID4,
TNFAIP8, CD55, ID1, CEMIP, MAP2K4, GSTM3, CXCR6, MMP10, PKM, MYEOV, SLC2A1, EIF5A2, KLF8, EPHA2, PTGER4, CTDSPL, ERH, CLEC12A, CCDC62, DYRK2, KLK13, MLST8, ST3GAL3, PTGS1, TIE1,
PBX2, CARD17P, SPARCL1, HMGB3, PHYH, BCL2L1, SOX2, SIX1, ANXA1, MAGEA10, HAUS3, BPIFA1, RBM3, HLA-DQB1, CRYZ, CP, OGG1, LTA, FOXP3, AMIGO2, RIOX2, MADCAM1, NELFCD, GAB1, PIK3R3,
KISS1, DEFB4A, IGFBP3, BAP1, AFDN, GPC3, MMP17, ADAM17, KLHL21, SHF, MIR31, CNMD, ART3, ENO1, GAPDH, CCAR2, AQP5, B3GAT1, ANXA5, NFKBIA, HLTF, SFRP2, SULT2B1, SHMT2, OGA,
PIM3, MIR25, GADD45G, GLI1, XRCC2, SFRP5, GADD45B, SI, B4GALT5, REXO1L1P, THBS1, SFRP4, CXCL16, SHMT1, KRT19, SHH, DKK3, PTPRC, RPTOR, WIF1, PGRMC1, DFFA, LGALS7, PRSS1, PAX7,
IGF2R, ERCC4, GADD45A, PHF20, YARS1, DCC, CASP7, SFRP1, ERCC2, MDM2, XPC, CDKN2B, BMI1, DYNC1I2, APOLD1, FAP, CXCR2, MMP12, SLC5A8, MTR, TNS1, KITLG, GART, CD8B, DNM2,
ANKRD11, PLEKHN1, ADIPOR2, BSG, GPR135, DMRT1, CYP2A6, UVRAG, FXYD3, DLEC1, CLDN1, RNPEP, PKLR, UCKL1, TFRC, UCK1, CD5, CTTN, ADIPOR1, MIR223, PRPS2, FBXL20, JAM3, AHRR, SRRM2,
CLDN3, PIR, AQP3, SCRT1, RPL22, MON1A, CDK8, PDCD4, CDC42, IL17A, UBA1, PRND, HCG4P11, HLA-F, CASP6, RBPJ, EPOR, CEACAM1, UBE2N, NFATC3, CCN1, FZD6, AIFM1, CXCL12, CD7,
CYS1, TPP1, LXN, HBA2, CTSC, CCL17, WRN, POU2AF1, CD22, MTDH, VIL1, MBP, IL31RA, IGHV3-9, NPC2, ICAM3, F5, CA9, RB1, GHRL, NPY, SLC5A7, CSN1S1, GLS, INS,
ANO7L1, IFT122, SMAD2, IRF6, NFAT5, TIA1, PDGFB, CD6, CD19, TMPRSS13, NF1, SH3GL1, CD82, LGALS1, MMP13, MGAT5, UCK2, CD24, IGHA1, BID, AXIN1, MT-ATP8, CDKN1A, SERPINB1, PDGFRB,
NANOG, GZMB, GATA5
